Adipocyte, Stomach, Gastrointestinal tumor
Homo sapiens, CellMarker 2.0

Cell Ontology: CL:0000136
Papers: Novel noncoding RNA CircPTK2 regulates lipolysis and adipogenesis in cachexia. Molecular metabolism 2021 (PMID 34311131)
Tissue: Stomach
Condition: Gastrointestinal tumor

Marker genes (5):
- PNPLA2 (patatin like domain 2, triacylglycerol lipase): reported as ATGL; experiment (PMID 34311131)
- FABP4 (fatty acid binding protein 4): experiment (PMID 34311131)
- LIPE (lipase E, hormone sensitive type): reported as HSL; experiment (PMID 34311131)
- ADIPOQ (adiponectin, C1Q and collagen domain containing): experiment (PMID 34311131)
- CEBPα: experiment (PMID 34311131)
